OGFR (Homo sapiens): relations recorded in curated interaction databases

OGFR interacts with AAR2 (BioGRID) [PMID 28515276]; ARIH2 (BioGRID) [PMID 31253590]; BRCA1 (BioGRID) [PMID 26831064]; CCNF (BioGRID) [PMID 33729478]; CDC37 (BioGRID) [PMID 22863883]; CDK4 (IntAct/BioGRID) [PMID 26186194, 28514442, 33961781]; CLUAP1 (BioGRID) [PMID 29615496]; E2F4 (BioGRID) [PMID 35253629]; EIF2B2 (BioGRID) [PMID 35831314]; EZH2 (BioGRID) [PMID 36517590]; FBXO32 (BioGRID) [PMID 33462405]; FKBP5 (BioGRID) [PMID 22863883]; GPR182 (IntAct/BioGRID) [PMID 28298427]; GSTK1 (IntAct) [PMID 17353931]; HNF4A (BIND) [PMID 14988562]; HNRNPH1 (BioGRID) [PMID 26760575]; HSCB (IntAct/BioGRID) [PMID 28380382]; HSPA8 (BioGRID) [PMID 32687490]; LAGE3 (BioGRID) [PMID 22939629]; MAGED2 (BioGRID) [PMID 22863883]; MYC (BioGRID) [PMID 36424410]; NTRK1 (BioGRID) [PMID 25921289]; ONECUT1 (BIND) [PMID 14988562]; PIH1D1 (BioGRID) [PMID 28515276]; PLEKHA4 (BioGRID) [PMID 31091453].
OGFR interacts with PRKCE (IntAct/BioGRID) [PMID 32707033, 33961781]; PRKN (BioGRID) [PMID 35256949]; RIGI (BioGRID) [PMID 32513696]; RNF2 (BioGRID) [PMID 24457600]; SHTN1 (BioGRID) [PMID 22863883]; SMAD4 (BioGRID) [PMID 31932471]; SRRM1 (BioGRID) [PMID 16159877]; TBK1 (BioGRID) [PMID 37506885]; TERF1 (IntAct/BioGRID) [PMID 21044950]; TERF2IP (IntAct/BioGRID) [PMID 21044950]; TGIF2LY (IntAct/BioGRID) [PMID 28514442, 33961781]; TIPARP (BioGRID) [PMID 35439318]; TRAP1 (BioGRID) [PMID 22863883]; TRIM67 (BioGRID) [PMID 36215168]; TRMT6 (BioGRID) [PMID 22863883]; USP7 (BioGRID) [PMID 22863883]; WASF3 (BioGRID) [PMID 33961781]; ZFP36L2 (BioGRID) [PMID 29449217]; ZRANB1 (BioGRID) [PMID 35944360].